Gene set: byssus
Species: Homo sapiens
Database: Harmonizome dataset TISSUES Text-mining Tissue Protein Expression Evidence Scores
Description: A mass of strong, silky filaments by which certain bivalve mollusks, such as mussels, attach themselves to rocks and other fixed surfaces. (BRENDA Tissue and Enzyme Source Ontology, BTO_0001682)
Set type: tissue
Association: protein-tissue associations from automated text-mining of biomedical literature
Measurement: association by text-mining

Genes (25):
- TTN (titin)
- TBCE (tubulin folding cofactor E)
- TYR (tyrosinase)
- STATH (statherin)
- METTL13 (methyltransferase 13, eEF1A N-terminus and K55)
- CSPG5 (chondroitin sulfate proteoglycan 5)
- RBSN (rabenosyn, RAB effector)
- CALD1 (caldesmon 1)
- MYLK (myosin light chain kinase)
- VWF (von Willebrand factor)
- WAS (WASP actin nucleation promoting factor)
- SLC25A16 (solute carrier family 25 member 16)
- LMNA (lamin A/C)
- TBX1 (T-box transcription factor 1)
- COL18A1 (collagen type XVIII alpha 1 chain)
- PCLAF (PCNA clamp associated factor)
- SOCS3 (suppressor of cytokine signaling 3)
- MGAM (maltase-glucoamylase)
- NPS (neuropeptide S)
- CXCL1 (C-X-C motif chemokine ligand 1)
- ACHE (acetylcholinesterase (Yt blood group))
- HK1 (hexokinase 1)
- TPM1 (tropomyosin 1)
- PDYN (prodynorphin)
- HTR1A (5-hydroxytryptamine receptor 1A)
